GO term: regulation of G protein-coupled receptor signaling pathway
Species: Bos taurus
Database: Gene Ontology annotations
Description: Any process that modulates the frequency, rate or extent of G protein-coupled receptor signaling pathway.
Identifier: GO:0008277
Synonyms: regulation of G protein coupled receptor protein signaling pathway; regulation of G protein coupled receptor protein signalling pathway; regulation of G-protein coupled receptor protein signaling pathway; regulation of G-protein coupled receptor protein signalling pathway; regulation of G-protein-coupled receptor protein signalling pathway; regulation of GPCR protein signaling pathway
Parent terms: is a regulation of signal transduction
Regulates: regulates G protein-coupled receptor signaling pathway
Child terms with annotated genes: regulation of opsin-mediated signaling pathway (5); negative regulation of G protein-coupled receptor signaling pathway (49); positive regulation of G protein-coupled receptor signaling pathway (23); regulation of dopamine receptor signaling pathway (7); regulation of adenosine receptor signaling pathway (2); regulation of chemokine-mediated signaling pathway (4); regulation of thrombin-activated receptor signaling pathway (3); regulation of adenylate cyclase-activating G protein-coupled receptor signaling pathway (13); regulation of phospholipase C-activating G protein-coupled receptor signaling pathway (2); regulation of G protein-coupled receptor internalization (2); regulation of endocannabinoid signaling pathway (1); regulation of opioid receptor signaling pathway (2)
Aspect: biological process
Evidence codes: IBA biological aspect of ancestor; IEA electronic annotation; ISS sequence or structural similarity

Genes annotated directly (6):
- USP33 (ubiquitin specific peptidase 33): involved in, ISS; IBA
- USP20 (ubiquitin specific peptidase 20): involved in, ISS; IBA; IEA
- ADCYAP1 (adenylate cyclase activating polypeptide 1): involved in, ISS
- DYNLT1 (dynein light chain Tctex-type 1): involved in, ISS
- GPR158 (G protein-coupled receptor 158): involved in, ISS
- RGS14 (regulator of G protein signaling 14): involved in, IEA; IBA

Genes annotated directly: involved in, IBA (4):
F1MVC6, G3X756, GIT1, KCTD8

Genes annotated directly: involved in, IEA (14):
- RGS11 (regulator of G protein signaling 11)
- FRMPD1 (FERM and PDZ domain containing 1)
- RGS9 (regulator of G protein signaling 9)
- ZDHHC7 (zinc finger DHHC-type palmitoyltransferase 7)
- PDC (phosducin)
- RAMP2 (receptor activity modifying protein 2)
- TULP3 (TUB like protein 3)
- ARRB1 (arrestin beta 1)
- RAMP3 (receptor activity modifying protein 3)
- PDCL (phosducin like)
- RGS7 (regulator of G protein signaling 7)
- RGS6 (regulator of G protein signaling 6)
- ARRB2 (arrestin beta 2)
- RGS10 (regulator of G protein signaling 10)

Further genes annotated to more specific terms (75):
- SLC39A14 (solute carrier family 39 member 14)
- YWHAB (tyrosine 3-monooxygenase/tryptophan 5-monooxygenase activation protein beta)
- APLN (apelin)
- MGRN1 (mahogunin ring finger 1)
- RGS1 (regulator of G protein signaling 1)
- UBQLN2 (ubiquilin 2)
- KLK6 (kallikrein related peptidase 6)
- CAMK2A (calcium/calmodulin dependent protein kinase II alpha)
- RPGRIP1L (RPGRIP1 like)
- ATP2B4 (ATPase plasma membrane Ca2+ transporting 4)
- GPER1 (G protein-coupled estrogen receptor 1)
- SAG (S-antigen visual arrestin)
- NOS1 (nitric oxide synthase 1)
- RGS4 (regulator of G protein signaling 4)
- RNF113A (ring finger protein 113A)
- RGS20 (regulator of G protein signaling 20)
- GRK7 (G protein-coupled receptor kinase 7)
- VPS35 (VPS35 retromer complex component)
- CRY1 (cryptochrome circadian regulator 1)
- ADRB2 (adrenoceptor beta 2)
- ACKR5 (atypical chemokine receptor 5)
- GRK6 (G protein-coupled receptor kinase 6)
- LOC513055 (regulator of G-protein signaling 2, 24kDa)
- ASIP (agouti signaling protein)
- GRK4 (G protein-coupled receptor kinase 4)
- RGS2 (regulator of G protein signaling 2)
- CAV2 (caveolin 2)
- ADA (adenosine deaminase)
- LRRK2 (leucine rich repeat kinase 2)
- INSL5 (insulin like 5)
- ARR3 (arrestin 3)
- PDE3A (phosphodiesterase 3A)
- C3 (complement C3)
- RGS16 (regulator of G protein signaling 16)
- GUCY2D (guanylate cyclase 2D, retinal)
- POMC (proopiomelanocortin)
- GRK1 (G protein-coupled receptor kinase 1)
- RGS18 (regulator of G protein signaling 18)
- RGS19 (regulator of G protein signaling 19)
- PDE6G (phosphodiesterase 6G)
- AGRP (agouti related neuropeptide)
- P00974
- PDE6H (phosphodiesterase 6H)
- MRAP2 (melanocortin 2 receptor accessory protein 2)
- PPP1R9B (protein phosphatase 1 regulatory subunit 9B)
- CXCL8 (C-X-C motif chemokine ligand 8)
- RGS21 (regulator of G protein signaling 21)
- GRK2 (G protein-coupled receptor kinase 2)
- KLK5 (kallikrein related peptidase 5)
- DTNBP1 (dystrobrevin binding protein 1)
- PDE2A (phosphodiesterase 2A)
- SYP (synaptophysin)
- APLP1 (amyloid beta precursor like protein 1)
- PRMT5 (protein arginine methyltransferase 5)
- SNCA (synuclein alpha)
- RLN3 (relaxin 3)
- A0A3Q1M8A7
- ACP3 (acid phosphatase 3)
- PALM (paralemmin)
- RGS13 (regulator of G protein signaling 13)
- PRKD1 (protein kinase D1)
- PRKCB (protein kinase C beta)
- CCL5 (C-C motif chemokine ligand 5)
- MRAP (melanocortin 2 receptor accessory protein)
- PRKCA (protein kinase C alpha)
- GRP (gastrin releasing peptide)
- GHRH (growth hormone releasing hormone)
- DRD3 (dopamine receptor D3)
- CRTC3 (CREB regulated transcription coactivator 3)
- RGS5 (regulator of G protein signaling 5)
- BECN2 (beclin 2)
- GRK3 (G protein-coupled receptor kinase 3)
- PLEK (pleckstrin)
- SH2B3 (SH2B adaptor protein 3)
- GAS2L2 (growth arrest specific 2 like 2)
